microRNA set: FAM189B
Species: Homo sapiens
Database: miEAA, miRTarBase mature

microRNAs (25):
- hsa-miR-1238-3p
- hsa-miR-1276
- hsa-miR-16-5p
- hsa-miR-1914-3p
- hsa-miR-3184-5p
- hsa-miR-423-5p
- hsa-miR-4303
- hsa-miR-4639-3p
- hsa-miR-4649-3p
- hsa-miR-4691-5p
- hsa-miR-4716-3p
- hsa-miR-5193
- hsa-miR-5194
- hsa-miR-532-3p
- hsa-miR-660-3p
- hsa-miR-670-3p
- hsa-miR-6734-5p
- hsa-miR-6738-5p
- hsa-miR-6749-3p
- hsa-miR-6758-3p
- hsa-miR-6777-3p
- hsa-miR-6792-3p
- hsa-miR-6794-5p
- hsa-miR-7162-3p
- hsa-miR-92a-3p
